Gene list: PMC9198838-Table 1.XLSX-17prognostic SRGs-AKT3 AKT3
Species: Homo sapiens
Database: Enrichr library Rummagene kinases
Study: PMC9198838
Set type: gene sets mined from supplementary tables of open-access papers
Resource: https://rummagene.com/

Genes (16):
- SRF (serum response factor)
- NEK4 (NIMA related kinase 4)
- YPEL3 (yippee like 3)
- CDKN2A (cyclin dependent kinase inhibitor 2A)
- NUAK1 (NUAK family kinase 1)
- MAPKAPK5 (MAPK activated protein kinase 5)
- RBL1 (RB transcriptional corepressor like 1)
- MAPK9 (mitogen-activated protein kinase 9)
- PAWR (pro-apoptotic WT1 regulator)
- MAPK11 (mitogen-activated protein kinase 11)
- MAP2K7 (mitogen-activated protein kinase kinase 7)
- MAPK8 (mitogen-activated protein kinase 8)
- MAP3K3 (mitogen-activated protein kinase kinase kinase 3)
- BCL6 (BCL6 transcription repressor)
- FBXO5 (F-box protein 5)
- WNT16 (Wnt family member 16)
